response to magnesium ion
Canis lupus familiaris, Gene Ontology annotations

Any process that results in a change in state or activity of a cell or an organism (in terms of movement, secretion, enzyme production, gene expression, etc.) as a result of a magnesium ion stimulus.

Identifier: GO:0032026
Parent terms: is a response to metal ion
Child terms with annotated genes: cellular response to magnesium ion (2)
Aspect: biological process
Evidence codes: IEA electronic annotation

Genes annotated directly (2):
- THBS1 (thrombospondin 1): involved in, IEA
- SNCA (synuclein alpha): involved in, IEA

Further genes annotated to more specific terms (2):
- KCNA1 (potassium voltage-gated channel subfamily A member 1)
- SLC41A1 (solute carrier family 41 member 1)
